Organism: Xenopus tropicalis
Source: Gene Ontology annotations
Aspect: biological process
Evidence codes: IBA biological aspect of ancestor; IEA electronic annotation

Genes annotated directly: acts upstream of or within, IEA (60):
dnah1, dnah10, dnah11, dnah12, dnah14, dnah2, dnah3, dnah5, dnah6, dnah7, dnah9, dnhd1, dync1i1, dync1i2, dync2h1, ift81, kif11, kif14, kif14l, kif15, kif16b, kif17, kif18a, kif18b, kif19,
kif19l, kif1a, kif1b, kif1c, kif20b, kif21a, kif21b, kif24, kif26a, kif26b, kif27, kif28, kif2a, kif2c, kif3b, kif4a, kif5a, kif5b, kif5c, kif7, kifc1, kifc2, kifc3, ktn1, LOC100488102,
LOC100488188, LOC100490157, LOC100490298, LOC100490346, LOC100491511, LOC100494653, LOC100497007, LOC100497531, rabl2b, stard9

Genes annotated directly: acts upstream of or within, IEA | involved in, IBA (21):
- LOC108648901 (uncharacterized LOC108648901)
- kif20a (kinesin family member 20A)
- LOC100490836 (kinesin-like protein KIF13B)
- kif3a (kinesin family member 3A)
- kif22 (kinesin family member 22)
- kif6 (kinesin family member 6)
- LOC108648793 (kinesin-like protein Klp98A)
- dynlrb1 (dynein light chain roadblock-type 1)
- kif3c (kinesin family member 3C)
- kif23 (kinesin family member 23)
- kif9 (kinesin family member 9)
- kif13b (kinesin family member 13B)
- kif13a (kinesin family member 13A)
- LOC116407776 (kinesin-like protein KIF13B)
- XB5953084 (provisional ortholog of kinesin family member 20A)
- LOC100497128 (uncharacterized LOC100497128)
- cenpe (centromere protein E)
- dync1li1 (dynein cytoplasmic 1 light intermediate chain 1)
- dync1li2 (dynein cytoplasmic 1 light intermediate chain 2)
- LOC116407755 (kinesin-like protein KIF13A)
- dynlrb2 (dynein light chain roadblock-type 2)

Genes annotated directly: involved in, IBA (9):
- bicd2 (bicaudal D homolog 2)
- dynlt1 (dynein light chain Tctex-type 1)
- dynlt2b (dynein light chain Tctex-type 2B)
- dynlt4 (dynein light chain Tctex-type 4)
- dynlt5 (dynein light chain Tctex-type family member 5)
- kifap3 (kinesin-associated protein 3)
- klc1 (kinesin light chain 1)
- klc4 (kinesin light chain 4)
- LOC100498184 (tctex1 domain-containing protein 1)

Further genes annotated to more specific terms (136):
dnai2 dync2i2 iqcg ap3b1 yif1b ssx2ipl trak2 hap1 tekt2 wdr19 ofd1 dync2li1 lztfl1 dnaaf5 lca5 drc7 LOC108648942 rfx3 dnai4 cfap107 LOC116410516 ift46 bicdl1 cfap44 wdr35
dnaaf4 cfap221 LOC101730911 mak cfap65 tekt3 borcs5 LOC116409496 cilk1 LOC100496251 ift172 iqub ndel1 dnaaf6 rsph9 bloc1s2 LOC100493511 odad3 pafah1b1 spast ap3d1 LOC100489248 spag17 ift88 nme5
dtnbp1 ift122 cfap157 cyb5d1 mgarp trak1 LOC101731483 stau1 dnaaf19 daw1 ttll3 hydin cfap43 kifbp ift25 bicdl2 LOC116411000 ift43 ift52 dynll1 ift70a cln3 odad1 LOC105946870 ccdc39
dync2i1 ssx2ip cfap206 arl10b ift56 cfap46 sybu rsph6a LOC100497171 ttll1 ift57 drc4 cep78 ap3b2 XB5950141 rhot1 LOC101734221 LOC105947023 tpgs1 spef2 ccdc40 actr10 odad4 itf54 ropn1l
ift74 ift140 LOC101730880 tmem108 ttc29 spag6 nde1 cep131 cfap70 arl8a dnai1 ttc21a cfap61 dnai3 armc2 copg1 tekt1 copg2 ints13 ttc12 spg11 htt ttll5 cfap68 LOC116409788
tekt4 LOC100490189 cfap47 ift27 arl8b LOC116408257 rhot2 bloc1s1 dnaaf11 armc10 ttc21b

GO term: microtubule-based movement
A microtubule-based process that results in the movement of organelles, other microtubules, or other cellular components. Examples include motor-driven movement along microtubules and movement driven by polymerization or depolymerization of microtubules.
Identifier: GO:0007018
Parent terms: is a microtubule-based process
Child terms with annotated genes: cilium movement (76); transport along microtubule (69); establishment of mitochondrion localization, microtubule-mediated (7); microtubule sliding (1)
